masp1
Danio rerio, FishEnrichr library GO Biological Process 2018

Set type: genes annotated to a Gene Ontology biological process

Genes (53):
acta1b adap2 apela atp1a1a atp1a2a cav1 ccsapb cemip2 chrd chsy1 cx36 dkk1b eef1a1a eif3hb erbb2 etsrp fgfr1a fgfr2 gmnn helt hopx igfbp2a kmt2d krit1 lft1
myh6 myh7 ndrg4 nek8 nfat5a nkx2 nop56 nup37 nup43 nup62l nxt2 pkd2 ppp2r3a psd2 ptpn21 sema3d shox2 smad6a smarcc1a smarcd3b sox32 supt6h tab2 tbx3a tfpi2
tmem65 wnt11 zfpm1
